# Kinome_2319

Organism: Homo sapiens
Source: DSigDB
Evidence: kinase inhibitor profiling, Roche panel

Targets (2):
- GSK3A (glycogen synthase kinase 3 alpha): Ki 5.01187 nM
- GSK3B (glycogen synthase kinase 3 beta): Ki 7.94328 nM
